# regulation of hepatocyte apoptotic process

Organism: Danio rerio
Source: Gene Ontology annotations
Aspect: biological process
Evidence codes: IMP mutant phenotype

Any process that modulates the frequency, rate or extent of hepatocyte apoptotic process.

Genes annotated directly (1):
- ahctf1 (AT-hook containing transcription factor 1): acts upstream of or within, IMP PMID:36648336

Identifier: GO:1903943
Parent terms: is a regulation of epithelial cell apoptotic process
Regulates: regulates hepatocyte apoptotic process
